Organism: Caenorhabditis elegans
Source: Alliance of Genome Resources curated wild-type expression

Genes expressed here (3):
- ceh-28 (Homeobox protein ceh-28): (Nematoda Life Stage, in situ reporter) PMID:18161854
- egl-18 (Putative transcription factor egl-18): (Nematoda Life Stage, in situ reporter) PMID:11532911
- elt-6 (Transcription factor elt-6): (Nematoda Life Stage, in situ reporter) PMID:11532911

Structure: ABalaappaa
embryonic cell
Identifier: WBbt:0006065
Parent terms: is a apoptotic cell; is a embryonic cell
